Gene list: interstrand cross-link repair (GO:0036297)
Species: Caenorhabditis elegans
Database: WormEnrichr library GO Biological Process AutoRIF Predicted zscore
Set type: genes predicted for the term from their co-expression with genes already linked to it

Genes (200):
ZC317.7, R06C7.2, bmk-1, Y37H2A.18, mel-28, aspm-1, chk-1, lex-1, Y57A10A.1, pid-5, Y53C10A.1, M116.5, gon-4, R10H10.7, coh-4, nefr-1, mog-7, fbxa-212, heri-1, fcd-2, F57C9.4, exo-1, snpc-4, C16A11.3, pole-1,
citk-2, hcp-1, B0001.2, tim-1, K11H3.8, ani-1, ZK809.5, ints-2, memi-1, hcp-4, C28A5.1, zim-3, C50B6.3, nrde-1, xpf-1, ztf-1, trr-1, rad-50, set-14, bath-7, F26G1.1, bath-14, R119.1, gly-14, mes-4,
sep-1, mre-11, Y37H2A.7, zyg-9, pold-1, ythc-2, gldr-2, F59H6.2, apc-17, Y57A10A.7, fan-1, K11H3.4, wrn-1, C27F2.7, aap-1, met-2, dog-1, athp-2, scc-3, klp-19, nos-1, W06A11.4, smgl-2, duo-3, hpo-40,
K05C4.4, hira-1, drh-3, F01G4.4, C16C8.21, btf-1, hrpk-2, pgl-2, C50F2.2, rcor-1, gsox-1, rpap-2, nmy-2, F52C6.3, F45F2.10, npp-15, thoc-2, ztf-20, npp-10, M01F1.8, ego-1, cep-1, bath-3, npp-14, vps-8,
F55A11.4, T26A5.2, Y35H6.3, W09D6.1, D1044.6, btb-20, rict-1, polq-1, scc-1, syp-5, fbxa-207, mut-7, smc-6, R11A8.1, mip-1, C18H2.2, apc-1, rad-54.L, rmh-1, C16C8.16, memi-2, usp-48, bltp-2, rsa-2, C16A11.5,
bath-11, msh-6, duo-1, Y50D4A.1, gldi-6, rrf-3, Y57A10A.4, him-1, H05L14.2, bath-19, K09D9.12, wdr-5.3, glp-1, athp-1, C30G12.6, K06B9.4, C16A11.4, ints-4, plk-1, lrg-1, pig-1, T11G6.5, F54E12.2, lotr-1, set-24,
clk-2, Y57A10A.3, K12D12.5, puf-8, C16C8.12, smc-4, pigg-1, wee-1.3, msh-5, rev-3, mip-2, C09D4.4, M162.9, fbxa-198, isw-1, B0511.12, ani-2, rtel-1, morc-1, herd-1, rga-3, xpc-1, ztf-8, snpc-1.2, dna-2,
npp-21, dom-3, npp-6, dcr-1, brf-1, spr-5, H04D03.2, htp-3, sin-3, msh-2, coh-3, hsf-2, nop-1, fbxa-197, F54D10.4, fbxa-193, spd-5, smc-5, hcp-2, bath-12, set-5, bath-34, rod-1, wago-1, Y119C1A.1
